PMC3500769-srep00875-s3.xls-FOXA1-Time 1 FOXA1
Homo sapiens, Enrichr library Rummagene transcription factors

Study: PMC3500769
Set type: gene sets mined from supplementary tables of open-access papers
Resource: https://rummagene.com/

Genes (157):
RPS6KB1, KCND3, BCAS3, TSHB, PPM1E, SLC27A2, PDE4DIP, NGF, PREX1, NTNG1, WDR72, PTPRT, TBX2, TBX4, RGS6, AMPD1, USH2A, FOXA1, CCM2L, DGCR6L, SNRPE, PECAM1, RAE1, GTF2A1, TEX2,
VMP1, TMOD3, RAB22A, MAB21L3, PPP4R3A, ATP1A1, ARNT, CHCT1, BCAS1, LRRN2, DEFB123, DTD1, BCL2L15, TEX14, TRPM7, ZBP1, VAPB, GJA5, PLCG2, GABPB2, BCAS2, PKP1, SULF2, DCLRE1B, CD101,
MARCHF10, VPS45, USP32, VANGL1, CYP19A1, DTWD1, RSBN1, INTS2, YPEL2, AP4B1, PTPN22, TSPAN2, VAV3, PRMT6, STON2, CDC27, USP8, CCND1, ATP8B4, RUBCNL, CASQ2, NRAS, MED13, CEP128, USP6,
DENND2C, EYA2, BMP7, SPO11, LYPLAL1, ACP6, CSDE1, ATOSA, MNAT1, BRIP1, AP4E1, CTCFL, PFDN4, ZMYND8, MC3R, CHD6, HEATR6, SYCP1, TRIM33, LIN7A, MYO5A, HM13, STX16, CYP24A1, PPM1D,
PMEPA1, SPATA17, SYT6, RIPOR3, ARFGEF2, GAS2, VAC14, SLC22A15, FGF7, GNAS, OLFML3, NHLH2, APPBP2, HTR2A, HYDIN, ONECUT1, KCTD21, SEL1L, TUBD1, PARD6B, RBM38, NPEPL1, NCOA3, LEO1, FANK1,
SKA2, BCL2L10, PCK1, LRRC42, NRXN3, TRIM37, LIMA1, DOK5, P4HA3, LRCH1, PLCG1, SEC22B, DUSP15, HRNR, PAPPA2, TTC6, SEC16B, HIPK1, PRKAB2, RABGAP1L, DGCR6, STX6, RAD51C, S100A10, CA4,
AVPR1B, WWOX, ZNF217, TCHHL1, CBLN4, SIKE1, SLC25A24
